TTC9
Homo sapiens, miEAA, NPInter mature

microRNAs (9):
hsa-miR-1283, hsa-miR-148b-3p, hsa-miR-219a-1-3p, hsa-miR-508-3p, hsa-miR-514a-3p, hsa-miR-514b-3p, hsa-miR-578, hsa-miR-653-5p, hsa-miR-659-3p
